# gamma-aminobutyric acid receptor clustering (GO:0097112)

Organism: Mus musculus
Source: miEAA, GO Annotations indirect mature

microRNAs (43):
mmu-miR-425-5p, mmu-miR-467g, mmu-miR-34c-5p, mmu-miR-466f-3p, mmu-miR-466p-3p, mmu-miR-297c-5p, mmu-miR-343, mmu-miR-466b-3p, mmu-miR-204-5p, mmu-miR-136-5p, mmu-miR-3473c, mmu-miR-466c-3p, mmu-miR-3065-5p, mmu-miR-3098-5p, mmu-miR-449a-5p, mmu-miR-297a-5p, mmu-miR-758-3p, mmu-miR-466m-3p, mmu-miR-1306-5p, mmu-miR-669n, mmu-miR-129-5p, mmu-miR-211-5p, mmu-miR-466e-3p, mmu-miR-329-3p, mmu-miR-449c-5p,
mmu-miR-449b, mmu-miR-466n-3p, mmu-miR-34b-5p, mmu-miR-297b-5p, mmu-miR-362-3p, mmu-miR-34a-5p, mmu-miR-297b-3p, mmu-miR-709, mmu-miR-466a-3p, mmu-miR-1b-5p, mmu-miR-384-3p, mmu-miR-26a-5p, mmu-miR-340-5p, mmu-miR-466d-3p, mmu-miR-466o-3p, mmu-miR-203-5p, mmu-miR-592-5p, mmu-miR-466i-3p
